TAT
Homo sapiens, miEAA, miRTarBase mature

microRNAs (20):
- hsa-miR-6134
- hsa-miR-216b-3p
- hsa-miR-1-3p
- hsa-miR-6840-3p
- hsa-miR-6086
- hsa-miR-4537
- hsa-miR-3689d
- hsa-miR-7847-3p
- hsa-miR-665
- hsa-miR-6516-5p
- hsa-miR-377-5p
- hsa-miR-1292-3p
- hsa-miR-6851-5p
- hsa-miR-6880-5p
- hsa-miR-603
- hsa-miR-8485
- hsa-miR-455-3p
- hsa-miR-6499-3p
- hsa-miR-8064
- hsa-miR-376c-3p
